# glutamate decarboxylation to succinate

Organism: Homo sapiens
Source: Harmonizome dataset GO Biological Process Annotations 2023
Set type: biological process
Association: gene-biological process associations from curated gene annotations
Measurement: association by literature curation

The chemical reactions and pathways resulting in the formation of succinate from glutamate. Also known as GABA (gamma-aminobutyrate) shunt since it channels glutamate into the TCA cycle bypassing two steps of that cycle. There are three enzymes involved in the GABA shunt: glutamate decarboxylase (GAD), GABA aminotransferase (GABA-TA), and succinate semialdehyde dehydrogenase (SSADH). These three enzymes acting in concert to convert glutamate into succinate. The GABA shunt is predominantly associated with neurotransmission in the mammalian brain. It is also present in nonneuronal cells, in plants, in unicellular eukaryotes, and in prokaryotes. (Gene Ontology, GO_0006540)

Genes (2):
- GAD1 (glutamate decarboxylase 1)
- GAD2 (glutamate decarboxylase 2)

Link: http://amigo.geneontology.org/amigo/term/GO_0006540
